Organism: Sus scrofa
Source: Gene Ontology annotations
Aspect: biological process
Evidence codes: IEA electronic annotation; ISS sequence or structural similarity

Genes annotated directly (2):
- C3 (complement C3): involved in, ISS
- FCN2 (ficolin 2): involved in, IEA

GO term: opsonization
The process in which a microorganism (or other particulate material) is rendered more susceptible to phagocytosis by coating with an opsonin, a blood serum protein such as a complement component or antibody.
Identifier: GO:0008228
Parent terms: is a immune effector process
Regulates: positively regulates phagocytosis, recognition
